Gene set: PPIase FKBP
Species: Homo sapiens
Database: Enrichr library Pfam InterPro Domains
Set type: genes whose proteins contain a domain or belong to a family
Resource: ftp://ftp.ebi.ac.uk/pub/databases/interpro/

Genes (14):
AIPL1, FKBP5, FKBP9, FKBP11, FKBP14, FKBP4, IPR001179, FKBP15, FKBP6, FKBP3, FKBP10, FKBP1B, FKBP1A, FKBP2
